Organism: Saccharomyces cerevisiae
Source: YeastEnrichr library GO Molecular Function 2018
Set type: genes annotated to a Gene Ontology molecular function

Genes (16):
BAS1, DAL81, GAL11, GCN4, MED11, MED2, PGD1, ROX1, ROX3, SGF29, SRB2, SRB5, SRL3, SSN2, TEC1, WHI5

Set: transcription factor activity, RNA polymerase II transcription factor recruiting (GO:0001135)
